Gene set: teeth hard tissue disease
Species: Homo sapiens
Database: Harmonizome dataset DISEASES Text-mining Gene-Disease Association Evidence Scores
Set type: disease
Association: gene-disease associations from automated text-mining of biomedical literature
Measurement: association by text-mining

Genes (416):
AMELX, DEDD, AMELY, ENAM, MMP20, AMBN, DSPP, KLK4, SACK1H, TUFT1, DLX3, WDR72, SMARCA4, SMARCA2, FAM20A, MMP25, CD79A, CSN1S1, HEBP1, CNNM4, ROGDI, GPI, CNOT8, ACP3, LPO,
ODAPH, TAS1R2, IRF6, LYZL2, TNFRSF11B, AMTN, ANKRD54, ANGPTL6, DMBT1, LTF, BMP2, STATH, MSX2, IBSP, KPNA4, ALPL, TNFSF11, ALPG, ALPP, CTSK, OR4M2, LIAS, WDR7, OPRPN, CTNNBIP1,
GJA1, SLC24A4, DUSP23, MUC7, ARHGAP6, GDF5, CST4, MTM1, CNNM1, SSC5D, RPS6KA2, LYZ, ATE1, SMOC2, MPPED2, AMY1A, AMY1B, AMY1C, CEMP1, SPP1, CALCA, MTF1, HTN1, ADSL, TNFRSF11A,
OPN3, AJAP1, MEPE, GPC2, MSX1, CST1, SRL, AIRE, DNPH1, COL17A1, SH3BP2, ITGB6, CST5, MGAM, PARP8, PARP6, FAM20B, TECR, MEP1B, DMTF1, LAMB3, MMP9, AKAP13, DLX4, CALML3,
PAX9, FLNA, GDF7, TMLHE, TRPV3, TRPM3, CA6, TMEM54, KCNK6, HMGN2, HRAS, GFER, ODAM, NDUFA5, WDR20, DUSP26, MAN2A1, SKP1, FAM20C, ALB, SERPINA5, CNNM2, FN1, NT5M, KAT2B,
TWSG1, SERPINH1, MEP1A, TLR2, NOTCH1, IGHV3-30, CDIPT, GDF11, ABR, CLCN5, RHOU, DNAH8, BGN, BCORL1, COL1A2, LUM, FGF2, IL1B, IL1A, CLCN7, KCNK4, CROT, CALCR, KCNK10, LMBRD1,
MUL1, CTNNAL1, GORAB, COL1A1, AXIN2, GRHL2, PRPS1L1, HBA2, TRPA1, COPB2, MGP, SPARC, SNRPD2, TAF8, PTH, LAX1, PRDM16, MMD, RPL7, WARS1, CD4, DCN, CACNA1C, PDLIM1, LAMC2,
FXYD1, FLNB, SLC4A4, EDARADD, LEFTY1, P2RX7, EED, TIPARP, TSPO, TAS2R38, RAB4A, CROCC, DES, DEFA3, JMJD6, KRT14, WNT10A, TAC1, GREM2, DEFA1B, DEFA1, CSN3, MNX1, ITSN1, DEFB1,
TFIP11, MMP2, ACTN2, SOST, DTNA, CAMP, MCM8, MARCO, MCAM, PRRC2A, FGF10, DEFB103A, CERT1, GZMK, DSTN, POU2F1, HMX2, NPS, GNAT3, CTSS, ESRRB, PEPD, ITGB4, HSPB7, KCNJ1,
BMP4, NKX2-3, FAIM2, MAEA, DHRS2, WDHD1, DEFB103B, LRRC38, TRPV4, NCBP1, CPM, CAT, NARS1, ZNF629, ZNF569, ZNF763, ZNF501, SMS, ALDOC, NCOA1, ENTPD2, PITX2, ZNF44, INS, GLO1,
EVC2, LACTB, TNKS, ARHGEF7, MLF1, BCL6B, PDHA1, RUNX2, TMEM245, INHBA, RAC2, TLR4, BMP3, CSPG5, SOCS5, OSTM1, IFT88, BPIFA1, ATP6V0A1, SPA17, GRIK4, GAPDH, NF1, CA10, HRC,
WRAP73, OFD1, ZNF436, ZKSCAN7, PLA2G6, KCNJ2, DCT, COLEC12, SIX2, HAND1, FAT1, ABRA, CSN2, DCD, TRPV2, SPSB1, MYBPC1, IL1RN, FOXM1, TRPV1, PGRMC1, CSF1R, GALNT3, OSCAR, ATP6V0A2,
CLDN11, BACE1, PCNT, KLK5, SIL1, ARHGEF12, CNGA3, CLEC4C, FEV, SHF, FMOD, INA, PTHLH, ASPN, DSC3, SRR, SERPINF2, KCNA5, GNB1, PTGS2, FOLH1, MMP7, MMP16, KRT8, BMP1,
PC, AURKA, ATG4C, NHS, TCF4, ZNF135, BCL6, CXCL2, UROS, TNF, PCNA, COX5A, TGFA, FDPS, BMP6, IGFBP5, GALNS, PDGFB, SP6, LY96, CXCL1, GNAS, NFIC, IDH2, IDH1,
NOD2, MPZ, TRPM8, MMAA, VDR, MMP3, ITGAV, CXCL10, BSN, DKKL1, TMEM51, POU2AF1, RRM1, USP9X, MRPL58, GPC1, ALDOB, UST, PRPS1, HYLS1, ALK, XPNPEP1, DCXR, EPHA7, HSPG2,
HLA-DRB4, NADK, BCOR, LARS1, ATAD3A, FLAD1, ARHGAP1, TRPV6, ALDOA, FANCB, FST, FGF7, KIF5B, TCIRG1, MASP2, PPIB, MMP8, SAT1, CHD1L, CTSB, RCAN1, FZD1, PTK2B, AZU1, NOL3,
ECI1, NIPBL, B4GALNT2, NPEPPS, COL18A1, YME1L1, FGFR1, NAGA, KMT2A, ERAS, SRPX2, SNRPD1, FGF23, CLDN16, HAX1, HPX
